PMC8926248-pone.0264138.s001.docx-1-EPHA3 EPHA3
Homo sapiens, Enrichr library Rummagene kinases

Study: PMC8926248
Set type: gene sets mined from supplementary tables of open-access papers
Resource: https://rummagene.com/

Genes (28):
- EPHB1 (EPH receptor B1)
- EPHB4 (EPH receptor B4)
- ERBB2 (erb-b2 receptor tyrosine kinase 2)
- ERBB3 (erb-b2 receptor tyrosine kinase 3)
- ERBB4 (erb-b2 receptor tyrosine kinase 4)
- ERCC4 (ERCC excision repair 4, endonuclease catalytic subunit)
- ERG (ETS transcription factor ERG)
- ERRFI1 (ERBB receptor feedback inhibitor 1)
- ESR1 (estrogen receptor 1)
- EZH2 (enhancer of zeste 2 polycomb repressive complex 2 subunit)
- FANCA (FA complementation group A)
- FANCC (FA complementation group C)
- FANCG (FA complementation group G)
- FANCL (FA complementation group L)
- FAS (Fas cell surface death receptor)
- FBXW7 (F-box and WD repeat domain containing 7)
- FGF10 (fibroblast growth factor 10)
- FGF12 (fibroblast growth factor 12)
- FGF14 (fibroblast growth factor 14)
- FGF19 (fibroblast growth factor 19)
- FGF23 (fibroblast growth factor 23)
- FGF3 (fibroblast growth factor 3)
- FGF4 (fibroblast growth factor 4)
- FGF6 (fibroblast growth factor 6)
- FGFR1 (fibroblast growth factor receptor 1)
- FGFR2 (fibroblast growth factor receptor 2)
- FGFR3 (fibroblast growth factor receptor 3)
- TENT5C (terminal nucleotidyltransferase 5C)
